# PMC3923219-mmc2.xls-Table S1-Table S1 Differential Gene Expression In GFP-PRDM1 Transduced H9 hESCs PRDM1

Organism: Homo sapiens
Source: Enrichr library Rummagene transcription factors
Set type: gene sets mined from supplementary tables of open-access papers
Resource: https://rummagene.com/

Genes (1094):
ABCA1 ABCB4 ABCC2 ABCC6 ABCD3 ABCD4 ABCG2 ABHD8 ACADL ACAT1 ACE2 ACKR3 ACOXL ACP3 ACSM3 ACTA2 ACTL6B ACTN3 ACY1 ADAM12 ADAM28 ADAMDEC1 ADAMTS20 ADAMTS5 ADAMTS6
ADAMTS8 ADAMTSL4 ADCY10 ADCYAP1R1 ADGRG6 ADGRL3 ADRA2A ADRB1 AFAP1 AFF4 AICDA AJAP1 AKAP9 AKR1B10 AKR1B15 AKR1D1 ALAD ALDH1A1 ALOX12 AMBN AMOT ANGPT1 ANGPT2 ANKRD1 ANKRD55
ANKRD6 ANXA1 ANXA10 ANXA9 AOX1 AP3B2 APOA2 AQP1 AQP3 ARAP2 ARC ARHGAP15 ARHGAP29 ARHGDIB ARL15 ARNT ARSJ ART3 ART4 ASCL1 ASIP ASMT ASNS ASTN1 ATG16L1
ATP10B ATP10D ATP11B ATP12A ATP1A3 ATP2C2 ATP5F1A ATP5PB ATP6V0A4 ATP7A ATP7B ATP8B3 ATXN1 B3GALT1 B4GALT1 BAALC BBS1 BCL10 BDKRB2 BEST2 BFSP2 BHLHE40 BIN2 BLNK BMP5
BMP8A BMP8B BNC1 BRDT BUB1B-PAK6 C5 C5AR2 C8A CA3 CABP1 CACNA2D3 CALB1 CAMK1G CAMK2N1 CAPN11 CAPN6 CASP8AP2 CASQ1 CASQ2 CCDC121 CCDC69 CCDC81 CCDC88A CCDC92 CCL17
CCL7 CCNA1 CCNE2 CCNG2 CCR1 CCR10 CCR7 CD177 CD1D CD200 CD302 CD36 CD3E CD40 CD48 CD69 CD93 CDA CDH10 CDH11 CDH12 CDH17 CDH26 CDH5 CDH9
CDK5R1 CDK5R2 CDKAL1 CDKN1C CDKN2C CDX1 CEACAM1 CEACAM5 CEACAM6 CEACAM7 CEBPA CEBPD CEMIP CER1 CFAP44 CGA CGNL1 CH25H CHGA CHI3L1 CHP2 CHRM5 CHST8 CKMT2 CLCN5
CLDN16 CLEC1A CLEC1B CLEC4D CLGN CLIC3 CLN3 CLSTN2 CMKLR2 CNNM1 CNTN1 COBLL1 COL14A1 COL15A1 COL2A1 COL3A1 COL5A1 COL6A3 COL8A2 CPEB1 CPEB3 CPM CPT1A CRH CRHBP
CRIP1 CRLF2 CROT CRTC3 CRYBA1 CSF2RA CSF2RB CSF3R CSGALNACT1 CSMD2 CSRNP3 CST5 CTCFL CTNND2 CUZD1 CX3CL1 CXCL14 CXCL5 CXCL6 CXXC4 CYBRD1 CYP11A1 CYP19A1 CYP1A1 CYP1B1
CYP24A1 CYP39A1 CYP3A43 CYP3A5 CYRIA DAB2 DACH1 DACH2 DAPK2 DAPP1 DAZ1 DAZ2 DAZ3 DAZ4 DAZL DCLK1 DCN DDX43 DDX60 DENND1C DENND4A DIO2 DIO3 DIRAS2 DKK3
DLK1 DLX5 DLX6 DMRT3 DNAJC15 DNAJC3 DNMT3L DNTT DOCK9 DPF3 DSC3 DSCAM DSE DST DYNC2LI1 E2F2 EDA EDEM1 EDIL3 EDN1 EDN3 EFNA1 EGFL6 EGR2 EGR3
EGR4 EIF2AK2 EIF2AK3 EIF2B5 EIF3F ELAPOR1 ELAVL2 ELAVL3 ELF4 ELMO1 EMP2 EMX2 EN2 ENC1 ENOX1 ENPEP ENPP4 EPAS1 EPN3 EPYC ESM1 ESRRG ETNPPL EYA1 EYA2
FABP7 FAM110B FAM110D FAM124B FAM149A FAM193B FAM3C FANCC FAS FBXL6 FBXO2 FBXO3 FBXO32 FCGBP FDPS FGB FGF18 FGF20 FGF21 FGF4 FGF9 FILIP1L FKBP4 FLRT3 FLT3LG
FMNL1 FMO1 FMOD FOLR1 FOSB FOXA2 FOXC1 FOXE3 FOXF1 FOXL2 FOXP3 FPGT FRK FRMD4A FUT7 FXYD3 FYB1 GABBR1 GABRA3 GABRA5 GABRB1 GABRB2 GABRG2 GABRG3 GABRP
GAL GALNT6 GALR2 GAPDHS GAS2 GAS7 GATA2 GATA3 GATA6 GBP1 GBP2 GBP3 GBX2 GCM1 GCM2 GDF10 GDF15 GDF3 GHR GJA4 GJD4 GLIPR1 GLRB GLUD1 GLUD2
GNG11 GNG4 GNGT1 GPC3 GPC5 GPR35 GPR37 GPR50 GPR85 GPR87 GPRC5A GRAMD1C GRAMD2B GREB1L GREM1 GREM2 GRIK1 GRIN2A GRIN2B GRM3 GRM5 GRP GSTA1 GSTA2 GSTA3
GSTA5 GSTM3 GSTT2 GSTT2B GUCY1A1 GUCY1B1 GUCY2F H1-1 H2AC25 H2AC4 H2AC8 H2AJ H2BC5 HAND1 HAPLN1 HCAR2 HCAR3 HCFC2 HCLS1 HESX1 HEY1 HEYL HGF HHAT HIRA
HLA-DRB1 HLA-DRB3 HLA-DRB4 HLA-DRB5 HMOX1 HNMT HOPX HOXA1 HOXA2 HOXA3 HOXA6 HOXB2 HOXB7 HOXC13 HP HPCAL1 HPCAL4 HPGD HPR HPSE HRC HSD17B1 HSD17B4 HSPD1 HTR1D
HTR2C HTR3A HYAL1 HYAL4 ICAM4 IFI27 IFI27L1 IFI27L2 IFIT1 IFIT1B IFIT3 IFNA1 IFNA10 IFNA13 IFNA14 IFNA16 IFNA17 IFNA2 IFNA21 IFNA4 IFNA5 IFNA6 IFNA7 IFNA8 IGFBP3
IGFBP7 IL12A IL12RB2 IL15 IL1R1 IL1RAP IL20RA IL36R IL6 IL6R IL6ST IL9 INHA INSM1 INSRR INVS IQGAP2 IRAK2 IRF6 IRGC IRX5 ISL1 ITGA2 ITGA8 ITGAM
ITGB6 ITPRID2 JUP KALRN KAT2B KCNB1 KCNB2 KCND2 KCND3 KCNJ13 KCNJ2 KCNJ6 KCNK13 KCNN4 KCNS1 KCNV1 KCTD12 KHDRBS3 KIR2DL1 KIR2DL2 KIR2DL3 KIR2DL4 KIR2DL5A KIR2DL5B KIR2DP1
KIR2DS1 KIR2DS2 KIR2DS3 KIR2DS4 KIR2DS5 KIR3DL1 KIR3DL2 KIR3DL3 KIR3DP1 KIR3DS1 KISS1 KLF5 KLHL4 KLHL41 KLK6 KRT1 KRT16 KRT17 KRT23 KRT4 KYNU LAIR1 LAIR2 LAMA4 LAMB3
LAMC2 LAMP3 LARGE1 LCP1 LEFTY1 LEFTY2 LGI1 LGSN LHFPL6 LHX2 LIM2 LIN7A LIPG LMO1 LONRF3 LOX LPAR3 LPCAT2 LPL LRP1B LRP2 LRRC2 LRRC32 LRRC8B LSAMP
LUM LUZP2 LY6E LY75 LY75-CD302 MAF MAGEA10 MAGEA11 MAGEA3 MAGEA4 MAGEA6 MAGEA8 MAGEA9 MAGEA9B MAK MAL MAN1A1 MAN1A2 MAOA MARF1 MATCAP2 MATN3 MBD2 MBNL2 MBNL3
MCF2L MCM9 MDFIC ME3 MEF2C MEFV MEIS1 MEIS2 MEOX1 MEP1A METTL5 MFAP5 MFSD6 MGAT4A MGAT4C MGLL MGST3 MITF MMP1 MMP14 MMP28 MMP9 MNDA MOBP MOG
MPZL1 MPZL2 MRTFB MSI1 MSX2 MTHFD1 MTIF3 MTUS1 MUC4 MXD1 MXRA7 MXRA8 MYBPC2 MYH2 MYH6 MYLK3 MYO7A MYOF NABP1 NAIP NAT8 NAT8B NCKAP1 NDP NDRG1
NDST3 NEDD9 NEIL1 NEURL1 NEUROD6 NEUROG1 NEUROG2 NLGN1 NNMT NOP16 NOS2 NOX1 NPC1 NPPB NPPC NPR1 NPTX1 NPY5R NR2F1 NR2F2 NR4A2 NR5A2 NRAP NRP1 NRXN1
NTRK2 NUCB2 NUP43 NUP54 NUPR1 NXPE4 NXPH4 NXT2 OBI1 ODAD2 ODAM OLA1 OLAH OLFML1 OLIG2 OLR1 ONECUT1 OPN3 ORM1 ORM2 OSR2 OTOR OTUB2 OVOL1 OVOL2
P2RY1 P2RY6 PADI3 PAK6 PAPPA2 PAQR5 PARL PAX5 PAX6 PAX7 PCCA PCCB PCDH17 PCDH9 PCDHB13 PCDHB16 PCDHB6 PCDHB8 PCSK1 PDE12 PDE3A PDGFC PDLIM3 PDYN PDZRN4
PENK PER3 PEX26 PFKP PGF PGK2 PGM5 PHYHIP PID1 PIK3C2G PIK3R3 PITX1 PITX2 PKNOX2 PLA2G1B PLA2G4A PLA2G7 PLAAT5 PLAGL1 PLAT PLD1 PLEKHA6 PLEKHH3 PLPPR4 PLSCR4
PLXNA2 PMCH PMCHL1 PMCHL2 PMP22 PNOC POLR2A POLR3G POPDC2 POPDC3 POU2F3 POU3F2 POU4F2 PPARD PPARG PPFIA4 PPM1E PPP1R14C PPP1R16B PPP3CC PPP4R4 PPY PRB1 PRB2 PRB3
PRB4 PRDM16 PREX2 PRH1 PRH2 PRKCH PRLR PRMT8 PROC PRSS1 PRSS12 PRSS2 PRSS23 PRSS3 PRSS3P2 PSG1 PSG3 PSG4 PSG6 PSG7 PSG8 PSG9 PSMB8 PSMB9 PSMD6
PSTPIP2 PTBP2 PTGER2 PTGS1 PTGS2 PTH1R PTH2R PTHLH PTK6 PTN PTPN21 PTPRM PTPRO PTTG1 PTTG2 PTTG3P PTX3 PURG PYGO1 PYHIN1 RAB17 RAB33A RAB40A RAB40AL RAB40B
RAC2 RALYL RAP1GAP RARRES1 RASL11B RASSF9 RDH8 REEP1 REG1A REG1B RELN REN RFX1 RGS1 RGS13 RGS16 RGS4 RGSL1 RHO RHOBTB3 RIT2 RNF128 RNF32 RORC RRAD
RREB1 RRP8 RTN1 RUNDC3B RXYLT1 RYR2 S100A11 S100A5 S100A6 S100A7 S100A7A S100A7P3 S100A9 S100Z S1PR1 SAMHD1 SC5D SCN11A SCN3A SCN9A SCNN1G SCRG1 SDHD SDS SEC61A1
SECTM1 SEMA3C SEMA3E SEMG1 SEMG2 SEPTIN7 SERPINA3 SERPINA6 SERPINB2 SERPINB3 SERPINB4 SERPINB7 SERPINB8 SERPINE2 SERTAD4 SFTPD SGCG SGPP1 SH2D3C SH2D4A SH3GL2 SH3GL3 SH3PXD2A SH3TC1 SIGLEC14
SIGLEC5 SIRT2 SIX3 SKAP2 SLC12A3 SLC13A2 SLC15A1 SLC16A4 SLC16A6 SLC16A7 SLC17A6 SLC18A2 SLC19A3 SLC1A6 SLC22A3 SLC22A5 SLC25A16 SLC25A24 SLC25A4 SLC27A6 SLC28A3 SLC2A1 SLC34A2 SLC35F5 SLC39A2
SLC46A3 SLC4A1 SLC4A7 SLC5A7 SLC6A20 SLC7A2 SLC7A7 SLC8A1 SLC9A3 SLC9A7 SLCO5A1 SLIT3 SLITRK5 SLN SMPX SNAI2 SNAP25 SNCAIP SNTG2 SOCS3 SORBS2 SORCS3 SOSTDC1 SOX17 SOX2
SOX9 SP110 SP4 SPARCL1 SPIB SPINK1 SPSB1 SSBP2 SSPN SST SSTR2 SSTR4 ST3GAL1 ST6GALNAC2 ST8SIA3 ST8SIA4 ST8SIA5 STON1 STON1-GTF2A1L STXBP3 STYK1 SULT1C2 SULT2A1 SYNJ1 SYT11
SYT5 TAAR5 TAC3 TACC1 TACR2 TANC2 TBC1D1 TBC1D31 TBX21 TBX3 TCF12 TCF21 TCF7 TCTN2 TENT5A TESPA1 TEX15 TFAP2A TFAP2B TFAP2C TFEB TFF2 TFPI2 TGFB2 TGFBI
THAP11 THBD THBS1 THBS2 THBS3 THSD7A THTPA TIMM13 TIMP3 TIMP4 TLR3 TLR5 TLR7 TLR8 TM4SF1 TM4SF4 TM4SF5 TMC5 TMEM100 TMEM106C TMEM176A TMEM209 TMEM255A TMEM35A TMEM40
TMEM62 TMPRSS11E TMPRSS4 TNC TNF TNFAIP3 TNFAIP6 TNFRSF1B TNFRSF8 TNFSF11 TNFSF15 TNMD TNN TNNC1 TNNI2 TOX TREM1 TRH TRHDE TRPC3 TRPC4 TSHB TTLL7 TXK TYMP
TYRP1 UCP1 UGT1A6 ULBP1 ULBP2 ULBP3 UPK1A USP18 USP41P UTP18 VAV1 VCAM1 VEGFC VGLL1 VTCN1 WAS WDR19 WDR37 WFDC1 WHRN WIF1 WNT11 WNT2 WNT5A WNT5B
WNT6 WNT7A WNT8B WNT9B XK YBX3 ZDHHC13 ZEB2 ZFHX4 ZFP2 ZFPM2 ZMYM6 ZMYND10 ZNF250 ZNF557 ZNF558 ZNF750 ZNF804A ZPBP

Study: PMC3923219
